Regulator: Foxd3 (forkhead box D3)
Species: Mus musculus
Database: RegNetwork

Targets (435):
1700036G14Rik, 2010308F09Rik, 2310030G06Rik, 2810049E08Rik, 2810404M03Rik, 4833420G17Rik, 4930447K03Rik, 4930527F14Rik, 4930542D17Rik, 5930438M14Rik, 6720468P15Rik, 9330158H04Rik, 9530026F06Rik, 9530027J09Rik, A1cf, A930006I01Rik, Adamts10, Adamts6, Aen, Ago4, Ak7, Ambra1, Angptl1, Ankrd13d, Ankrd35,
Arf2, Arhgap35, Arhgap5, Arid1a, Arl6, Armc7, Arx, Asb3, Atp2a2, Bahcc1, Bdnf, Blvra, Bmx, Brd1, C1ql3, C1qtnf3, Casp2, Casz1, Cavin4, Ccdc117, Cdan1, Cdkn2aip, Celf2, Cfap97d2, Cfp,
Chn2, Cilk1, Clcn3, Cldn8, Coq8b, Ctnnb1, Cyp26c1, Cyth3, D130009I18Rik, D3Ertd751e, D630045J12Rik, D730050B12Rik, Depdc7, Dnajb7, Dusp6, E030011O05Rik, Efna3, Eif3j1, Eif3j2, Enkd1, Ermn, Errfi1, Fam178b, Fezf2, Fgf9,
Fktn, Frem1, Gabra3, Gas5, Gata5, Gja6, Gje1, Gm10466, Gm10745, Gm11627, Gm12830, Gm13497, Gm13889, Gm16023, Gm16063, Gm16551, Gm1715, Gm3143, Gm7854, Gpm6b, Gpr156, Gpr52, Gprin1, Grap2, Grb7,
Greb1, Hand2, Hepacam2, Hk2, Hoxa9, Hpca, Iftap, Ism1, Isy1, Itprid1, Kdm3a, Kdm3b, Klf4, Klhl1, Krt10, Lhx3, Lhx9, Lingo2, LOC106740, Lrrc66, Lrrtm1, Mapk10, Masp1, Meis1, Mical2,
Mir1187, Mir122, Mir153, Mir181a-1, Mir181b-1, Mir1892, Mir1900, Mir1901, Mir1906-1, Mir1907, Mir1951, Mir1960, Mir196b, Mir3473b, Mir3967, Mir466n, Mir466q, Mir496b, Mir5046, Mir5098, Mir5113, Mir5114, Mir5116, Mir5125, Mir5128,
Mir5131, Mir6337, Mir6341, Mir6345, Mir6349, Mir6352, Mir6355, Mir6370, Mir6395, Mir6408, Mir6410, Mir6411, Mir6417, Mir687, Mir688, Mir691, Mir703, Mir704, Mir705, Mir709, Mir804, Mllt10, Mmp15, mmu-let-7a-2-3p, mmu-let-7a-5p,
mmu-miR-100-3p, mmu-miR-100-5p, mmu-miR-106a-3p, mmu-miR-106a-5p, mmu-miR-107-3p, mmu-miR-107-5p, mmu-miR-10b-3p, mmu-miR-10b-5p, mmu-miR-1188-3p, mmu-miR-1188-5p, mmu-miR-1196-3p, mmu-miR-1196-5p, mmu-miR-1199-3p, mmu-miR-1199-5p, mmu-miR-122-3p, mmu-miR-122-5p, mmu-miR-1249-3p, mmu-miR-1249-5p, mmu-miR-128-2-5p, mmu-miR-128-3p, mmu-miR-129-1-3p, mmu-miR-129-2-3p, mmu-miR-129-5p, mmu-miR-138-2-3p, mmu-miR-138-5p,
mmu-miR-145a-3p, mmu-miR-145a-5p, mmu-miR-153-3p, mmu-miR-153-5p, mmu-miR-181a-1-3p, mmu-miR-181a-5p, mmu-miR-181b-1-3p, mmu-miR-181b-5p, mmu-miR-1894-3p, mmu-miR-1894-5p, mmu-miR-18b-3p, mmu-miR-18b-5p, mmu-miR-1941-3p, mmu-miR-1941-5p, mmu-miR-1968-3p, mmu-miR-1968-5p, mmu-miR-196a-1-3p, mmu-miR-196a-5p, mmu-miR-196b-3p, mmu-miR-196b-5p, mmu-miR-199b-3p, mmu-miR-199b-5p, mmu-miR-19b-2-5p, mmu-miR-19b-3p, mmu-miR-200a-3p,
mmu-miR-200a-5p, mmu-miR-200b-3p, mmu-miR-200b-5p, mmu-miR-20b-3p, mmu-miR-20b-5p, mmu-miR-211-3p, mmu-miR-211-5p, mmu-miR-214-3p, mmu-miR-214-5p, mmu-miR-216a-3p, mmu-miR-216a-5p, mmu-miR-23a-3p, mmu-miR-23a-5p, mmu-miR-24-2-5p, mmu-miR-24-3p, mmu-miR-27a-3p, mmu-miR-27a-5p, mmu-miR-29a-3p, mmu-miR-29a-5p, mmu-miR-300-3p, mmu-miR-300-5p, mmu-miR-3094-3p, mmu-miR-3094-5p, mmu-miR-3095-3p, mmu-miR-3095-5p,
mmu-miR-3096a-3p, mmu-miR-3096a-5p, mmu-miR-3097-3p, mmu-miR-3097-5p, mmu-miR-322-3p, mmu-miR-322-5p, mmu-miR-324-3p, mmu-miR-324-5p, mmu-miR-325-3p, mmu-miR-325-5p, mmu-miR-341-3p, mmu-miR-341-5p, mmu-miR-3471, mmu-miR-34b-3p, mmu-miR-34b-5p, mmu-miR-34c-3p, mmu-miR-34c-5p, mmu-miR-351-3p, mmu-miR-351-5p, mmu-miR-363-3p, mmu-miR-363-5p, mmu-miR-376a-3p, mmu-miR-376a-5p, mmu-miR-381-3p, mmu-miR-381-5p,
mmu-miR-382-3p, mmu-miR-382-5p, mmu-miR-383-3p, mmu-miR-383-5p, mmu-miR-429-3p, mmu-miR-429-5p, mmu-miR-448-3p, mmu-miR-448-5p, mmu-miR-466b-3p, mmu-miR-466b-5p, mmu-miR-466c-3p, mmu-miR-466c-5p, mmu-miR-466e-3p, mmu-miR-466e-5p, mmu-miR-467a-3p, mmu-miR-467a-5p, mmu-miR-467b-3p, mmu-miR-467b-5p, mmu-miR-470-3p, mmu-miR-470-5p, mmu-miR-487b-3p, mmu-miR-487b-5p, mmu-miR-491-3p, mmu-miR-491-5p, mmu-miR-495-3p,
mmu-miR-495-5p, mmu-miR-503-3p, mmu-miR-503-5p, mmu-miR-5117-3p, mmu-miR-5117-5p, mmu-miR-539-3p, mmu-miR-539-5p, mmu-miR-543-3p, mmu-miR-543-5p, mmu-miR-544-3p, mmu-miR-544-5p, mmu-miR-5619-3p, mmu-miR-5619-5p, mmu-miR-5621-3p, mmu-miR-5621-5p, mmu-miR-6540-3p, mmu-miR-6540-5p, mmu-miR-666-3p, mmu-miR-666-5p, mmu-miR-667-3p, mmu-miR-667-5p, mmu-miR-669a-3p, mmu-miR-669a-5p, mmu-miR-669p-3p, mmu-miR-669p-5p,
mmu-miR-680, mmu-miR-692, mmu-miR-742-3p, mmu-miR-742-5p, mmu-miR-770-3p, mmu-miR-770-5p, mmu-miR-7a-1-3p, mmu-miR-7a-5p, mmu-miR-873a-3p, mmu-miR-873a-5p, mmu-miR-883a-3p, mmu-miR-883a-5p, mmu-miR-92a-2-5p, mmu-miR-92a-3p, mmu-miR-92b-3p, mmu-miR-92b-5p, Mospd4, Mov10, Mxi1, Myf5, Myo3a, Neurog2, Nfib, Nfil3, Nipal2,
Nkd1, Nr2f1os, Nr2f2, Olfr197, Or4c1, Or4c35, Or51b6, Or5h23, Or5h25, Or5h26, Or5o1, Otx1, Otx2, Pappa2, Pax3, Pax7, Pdf, Pgm1, Pgs1, Phkb, Pi4k2a, Poglut2, Pou6f2, Ppargc1a, Ppp1cb,
Prima1, Prrc2c, Prrt4, Ralgps2, Rbm4, Rbm47, Rbmxl1, Reep4, Rfx4, Rnf128, Rnf220, Rpe, Rspo3, Rxrg, Satb1, Scg3, Sdha, Sema5b, Sema6a, Sgk1, Slc6a7, Slitrk3, Snora81, Snord47, Sox10,
Sox9, Spsb3, Srsf11, Ssbp3, Stac3, Sugct, Tasor, Tbx21, Tbx3, Tcp11, Tead1, Tg, Thsd1, Tnrc6b, Topbp1, Trp63, Trpc1, Trpm1, Tsen15, Ttn, Ube2e3, Uros, Usp25, Utp23, Wdr27,
Xpot, Ythdf3, Zbtb38, Zbtb44, Zdhhc4, Zeb2, Zeb2os, Zfp521, Zfyve1, Zpbp2
